Organism: Caenorhabditis elegans
Source: WormEnrichr library GO Biological Process AutoRIF
Set type: genes linked to the term through PubMed papers that mention both

Genes (16):
air-2, apc-1, bub-1, cdk-1, cya-1, cyb-1, cyb-2.1, cyb-2.2, cyb-3, emb-27, fzy-1, him-3, mdf-1, mdf-2, sep-1, such-1

Gene set: mitotic sister chromatid separation (GO:0051306)
